ZNF781 (zinc finger protein 781 (pseudogene))
Homo sapiens, ChEA3, ARCHS4 co-expression library

Content: the 300 genes whose expression follows the factor's most closely across public RNA-seq samples

Co-expressed genes (300):
PIGPP4, ASCL4, OVCH1, SNAPC5P1, ZNF37CP, FGD6, PRDX2P2, OTUD7B, CLPSL2, APOOP1, RPL21P13, HERC2P7, HTR4, ACTG1P13, CEP78, CFAP77, CIPC, RPL21P122, PSMD12, NDUFA5, ZFP30, NSA2, FAM185BP, TTLL13, NKAP,
HPSE, SUMO4, KCNJ14, SLC9D1, FOXO1B, VTI1BP4, HTN3, ZNF736, TAFA4, TRPC6P1, NPIPA2, PABPC1P13, SUCLG2P4, EIF1AD, SLC22A16, LNP1, DPF3, TXNDC12, USP9YP4, FCRL5, ZNF425, STSP1, SRD5A1, POTEC, OR7D2,
EEF1DP3, PTPN14, EPS15P1, NR1I3, ATP11A, IL12RB2, LY6G6F, ZNF863P, CTXND1, MAPRE2, FAM13A, CSTL1, ZNF37BP, CPN2, SPATA2P1, ARHGEF10, FAM111B, ALG10, HTRA4, RBM7, PDCD6IPP2, EFCAB6, SULT1B1, ASB4, TEX35,
CROT, EEF1B2P3, NUP133, CLEC1B, VBP1, CYP2U1, EPPIN, TIGD1, PIBF1, ITGAD, SCART1, SAGE2P, MED23, CYP46A1, TMC2, ULBP1, DEFB108B, OR10AH1P, GLIPR1L2, CTH, HSPA8P11, ASPA, COX6CP15, ZNF560, ANKRD36BP2,
ADAMTS6, PMCHL1, NANOGP1, UTP25, COL24A1, MYLK3, FBXO15, SPATA6L, NPIPA3, POLR1G, AFF3, APOL6, GABRR1, SEL1L2, TRAPPC3L, ANGEL2, ST6GAL2, RPL37, NDUFB4P8, PFN1P2, TPK1, WFDC12, ARMC8, PTPRVP, BCL2L15,
GAS2L2, R3HDM2P1, ADAM32, BMS1P17, VAV3, SIM1, GDF5-AS1, EXOSC10, H2BC26, EYS, TMEM182, XAF1, UVSSA, FPR3, ZSCAN30, PLA2G5, DNAH2, SETMAR, RPL29P23, CCDC169, ZNF969P, MLIP, SLC4A1AP, SRSF12, TMEM225,
ACP6, NXNL2, ZNF285, PSMD12P1, KCNE1, FER, FRK, SZT2, HYPK, SH2D6, LDHAL6CP, KRT8P24, ADGRF5, RPUSD2, OTUD6A, ISM2, RASA4CP, GFOD2, WNK3, DAW1, IGFL4, DENND2C, FBXO25, SPATA31A7, PRKAR2A,
CNIH3, HNF1B, SMIM31, TCF4, ATP9B, NEK11, SSX6P, TOGARAM2, USP43, KCNV1, RASA4B, ARPC3P5, REPS2, TRAPPC12, MIPOL1, PTPRM, SYAP1, PHACTR3, NOX5, STPG1, PDK3, PDZD7, NDUFAF6, NAV3, MFN1,
AKR7L, PUS7L, REST, ASB3, EFHC1, RPL21P7, GLRA1, LIPC, ATE1, SEPTIN12, EBAG9, PTGIR, TCTN1, GOLGA8R, VPS54, PRORY, CCDC122, TMEM229B, ZNF280D, WBP2NL, TMEM62, KCNE4, FAM227A, YES1, ZNF19,
CLN5, OR7A19P, ZNF224, FOXL2NB, ITGB1BP1, UNC13B, RANBP17, XKR9, CPQ, SHPRH, INTU, AACS, SSX13P, SLC16A4, TXK, CENPBD2P, GLRA3, PIAS2, CFAP69, ATAD2, CFAP221, PCCA, ZDHHC15, GALNTL5, HAAO,
PCDHA4, HTN1, CABP4, ATP10B, NOTCH2NLA, PRDM7, ZRANB3, SNAPC5, TCAF2, WT1, SCML4, FAM186A, UGGT2, DAOA, AGBL2, IRAK1BP1, TNRC18P1, MIX23, LGR5, KCNJ5, VMAC, WDR17, CCDC144CP, PDZRN3, SLC9A4,
USP9YP3, PRKN, ARFGEF1, PARP2, TMPRSS7, MTRF1L, KCTD19, EXTL2, KRTAP9-6, TMEM78, FAM156A, GNB1L, MAP2K4P1, FPR2, GK5, POLR1HASP, DUX4L9, TMT1A, ATP6AP1L, ZNF37A, C1QTNF9, HHAT, CDAN1, PM20D2, NAPG
